Organism: Mus musculus
Source: Alliance of Genome Resources disease annotations
Evidence codes: IEA electronic annotation

Associated genes (1):
- Nhs (NHS actin remodeling regulator): implicated via orthology, IEA based on NHS (Hsa)

Disease: cataract 40
A cataract that has material basis in mutation in the NHS gene on chromosome Xp22.
Identifier: DOID:0110272
Synonyms: CATARACT 40 WITH OR WITHOUT MICROCORNEA; cataract 40, X-linked; Cataract, total congenital with posterior sutural opacities in Heterozygotes; CCT; congenital cataract with microcornea or slight microphthalmia; CTRCT40
Parent terms: is a X-linked monogenic disease; is a microphthalmia; is a cataract
